Organism: Gallus gallus
Source: Gene Ontology annotations
Aspect: cellular component
Evidence codes: IBA biological aspect of ancestor; IDA direct assay; IEA electronic annotation; ISA sequence alignment; ISS sequence or structural similarity; TAS traceable author statement

Genes annotated directly (7):
- CLEC14A (C-type lectin domain containing 14A): is active in, IBA; IEA
- CNTFR (ciliary neurotrophic factor receptor): is active in, IBA; IEA | located in, IDA PMID:7671828
- EFNA5 (ephrin A5): is active in, IBA | located in, IEA; ISS
- HYAL2 (hyaluronidase 2): colocalizes with, IEA | located in, IEA
- NT5E (5'-nucleotidase ecto): is active in, IEA
- TGFBR2 (transforming growth factor beta receptor 2): located in, TAS PMID:12589747; ISA PMID:8167376
- THY1 (Thy-1 cell surface antigen): is active in, IBA | located in, IEA; ISS

Genes annotated directly: is active in, IBA (163):
A0A8V0WZL7, A0A8V0X4K5, A0A8V0X4N5, A0A8V0X4T0, A0A8V0X504, A0A8V0X510, A0A8V0X6J6, A0A8V0X6W0, A0A8V0X6W5, A0A8V0XA14, A0A8V0XBZ9, A0A8V0XE51, A0A8V0XHA9, A0A8V0XJ34, A0A8V0XLL9, A0A8V0XS33, A0A8V0XU73, A0A8V0YKA4, A0A8V0YTA4, A0A8V0YZ20, A0A8V0YZA1, A0A8V0YZN7, A0A8V0YZP4, A0A8V0YZS7, A0A8V0YZX2,
A0A8V0YZX3, A0A8V0Z0H2, A0A8V0Z0Z1, A0A8V0Z212, A0A8V0Z6S0, A0A8V0Z7M0, A0A8V0ZI85, A0A8V1A4K2, ACKR4, ADAM20, ADAM20L, BF1, BG1, BG3, BG5, BG8, BGV, BLEC1, BLEC3, BTNL13, BTNL14, BTNL15A, CCR2, CCR4, CCR5,
CCR8L, CCR9, CD14, CD1F, CD1G, CD2, CD200R1A, CD200R1B, CD226, CD24, CD244, CD274, CD3D, CD4, CD48, CD79B, CD80, CD86, CD8A, CLEC19A, CRCBL, CSF2RA, CSF2RB, CSF3R, CXCR4,
CXCRL, FAS, FCRL4, GFRA1, GFRA2, GFRA4, GFRAL, GHR, HHLA2, ICOSLG, IL11RA, IL13RA1, IL21R, IL23R, IL2RA, IL2RB, IL2RG, IL31RA, IL4R, IL5RA, IL6R, IL9R, LEPR, LIFR, LOC100857714,
LOC100857817, LOC101747821, LOC101748032, LOC101749460, LOC101750908, LOC101751912, LOC101752250, LOC107049158, LOC107049168, LOC107053306, LOC107053324, LOC121106473, LOC121106480, LOC121106949, LOC121110775, LOC121110778, LOC121113232, LOC121113234, LOC121113327, LOC121113331, LOC121113333, LOC124416945, LOC124417056, LOC396098, LOC396477,
LOC418667, LOC422295, MHCY11, MHCY15, MHCY4, MHCY46, MHCY48, MHCY55, MHCY57, MHCY58, MHCY59, MHCY60, MHCY63, MHCY65, MILR1, MOG, MPL, OSMR, P15979, PDCD1, PDCD1LG2, PRLR, RTN4RL2, SELE, SELP,
SLAMF1, SLAMF8, TNFRSF13B, TNFRSF18, VSIG10L, XCR1, YLEC12, YLEC44, YLEC46, YLEC50, YLEC53, YLEC62, YLEC8

Genes annotated directly: located in, IEA (65):
A0A1D5PL70, A0A8V0ZI40, ABCA1, ABCG1, ALCAM, AMOT, ANO1, ANPEP, ANTXR2, AQP4, ASTN1, B4GALT1, BMPR1A, CA4, CALR, CD34, CD36, CD59, CD74, CD9, CDH5, CHRNA4, CTSB, ECE1, ENOX2,
ENPEP, F3, FASLG, FGB, FGG, GLRA1, GPC4, GSR, IDE, IL33R, ITGA1, ITGA2, ITGA2B, ITGA3, ITGA6, ITGAV, ITGB1, ITGB3, ITGB6, KDR, KIT, LAMP1, LOC378902, LRP2, MFGE8,
NCAM1, P2RX7, PTPRC, S1PR1, SCNN1B, SCNN1G, SCUBE1, SDC1, SLC4A3, ST14, THBS1, TLR4, TMC1, TMEM123, UMODL1

Genes annotated directly: is active in, IBA | located in, IEA (19):
P4HB, VTCN1, ATP6AP2, PECAM1, CXCR5, TNFRSF11A, TFRC, CD3E, CD276, ADGRA3, IL6ST, ADA, A0A8V0YGL6, SEMA7A, A0A8V0ZVG0, ENPP3, RTN4R, CD28, CD40

Further genes annotated to more specific terms (1):
LCT

GO term: external side of plasma membrane
The leaflet of the plasma membrane that faces the extracellular side of the cell, including any protein embedded in, attached to, or peripherally associated with it.
Identifier: GO:0009897
Synonyms: external leaflet of plasma membrane; outer surface of cytoplasmic membrane
Parent terms: is a side of membrane; part of plasma membrane; part of cell surface
Child terms with annotated genes: external side of apical plasma membrane (1)
